Gene list: LINC00498
Species: Homo sapiens
Database: Enrichr library lncHUB lncRNA Co-Expression
Set type: genes whose expression correlates most with the named gene across public RNA-seq samples
Resource: https://amp.pharm.mssm.edu/lnchub/

Genes (100):
ALG11 ALMS1 ANKRD26 ANKRD30A ANKRD30B ANKRD36 ANKRD36B ANKS1B APBB2 AR ARHGAP35 ASH1L ATXN7 BIRC6 BLTP1 BRWD1 C2CD3 CCDC7 CEP192 CEP350 CLMN CLSTN2 CT62 DEFB108B DNAH14
EMSY ERBB4 ESR1 GARIN6 GOLGB1 GON4L GREB1L HEATR1 IFNA5 IFNA6 IL6ST INPP4B ITPR2 KCNRG KCTD3 KIAA0825 KMT2C LDLRAD4 LGALS8 LRBA MRPS30 MTRNR2L12 NBPF10 NBPF14 NBPF19
NBPF26 NOTCH2NLA NSD1 OR13G1 OR14A2 OR14K1 OR1C1 OR6F1 OR9A2 PBX1 PCF11 PCM1 POTEI POTEJ RABEP1 RAPGEF6 RNF169 SERPINE3 SETX SHANK2 SHPRH SLFN12L SPICE1 SPOPL ST8SIA6
TAS2R3 TASOR2 TBC1D9 TRPS1 TTC6 TULP4 VPS13B XBP1 XRRA1 ZBED6 ZBTB37 ZBTB41 ZFX ZKSCAN1 ZNF236 ZNF281 ZNF407 ZNF417 ZNF510 ZNF519 ZNF557 ZNF678 ZNF782 ZNF799 ZNF805
